# Hoxd4 (homeobox D4)

Organism: Mus musculus
Source: RegNetwork

Targets (4):
- Pbx1 (pre B cell leukemia homeobox 1)
- Pbx3 (pre B cell leukemia homeobox 3)
- Polr2i (polymerase (RNA) II (DNA directed) polypeptide I)
- Yy1 (YY1 transcription factor)
